# autosomal recessive osteopetrosis 8

Organism: Rattus norvegicus
Source: Alliance of Genome Resources disease annotations
Evidence codes: IEA electronic annotation

An osteopetrosis characterized by autosomal recessive inheritance that has material basis in homozygous mutation in the SNX10 gene on chromosome 7p15.

Associated genes (1):
- Snx10 (sorting nexin 10): implicated via orthology, IEA based on SNX10 (Hsa), Snx10 (Mmu)

Identifier: DOID:0110940
Synonyms: OPTB8; SNX10-RELATED CONDITION
Parent terms: is a autosomal recessive disease; is a osteopetrosis
